xenobiotic transport across blood-brain barrier
Mus musculus, Gene Ontology annotations

The directed movement of a xenobiotic through the blood-brain barrier.

Identifier: GO:1990962
Parent terms: is a xenobiotic transport; is a transport across blood-brain barrier
Aspect: biological process
Evidence codes: IBA biological aspect of ancestor; IEA electronic annotation; IGI genetic interaction; IMP mutant phenotype; ISO sequence orthology

Genes annotated directly (6):
- Abcb1a (ATP-binding cassette, sub-family B member 1A): acts upstream of or within, IGI with Abcg2, Abcb1b PMID:23454352 | involved in, IMP (has input huperzine A) PMID:28587984; ISO
- Abcb1b (ATP-binding cassette, sub-family B member 1B): acts upstream of or within, IGI with Abcg2, Abcb1a PMID:23454352 | involved in, ISO
- Abcc1 (ATP-binding cassette, sub-family C member 1): involved in, IEA; ISO
- Abcc2 (ATP-binding cassette, sub-family C member 2): involved in, ISO
- Abcg2 (ATP binding cassette subfamily G member 2 (Junior blood group)): acts upstream of or within, IGI with Abcb1b, Abcb1a PMID:23454352 | involved in, IBA; ISO
- Abcg3 (ATP binding cassette subfamily G member 3): involved in, IBA; ISO
